Curated Gene Ontology annotations of one organism
Evidence codes: ISS sequence or structural similarity

extracellular region (cellular component, GO:0005576)
- C0HM36 (Echinolectin 1): located in, ISS

Organism: Echinometra lucunter
